Organism: Homo sapiens
Source: Harmonizome dataset PFOCR Pathway Figure Associations 2024
Set type: pathway
Association: protein-pathway associations extracted from figures in published literature
Measurement: association by literature curation

Genes (19):
ARHGAP1, RHOA, CAMK2D, CTSB, IGF2R, CAMK2B, EIF4A1, CALM2, CD74, EIF4E, CTSD, ROCK2, CTSL, MTOR, ANXA11, PDCD6, RTKN, ARHGDIA, MAP2K2

Gene set: PMC10869406__F5
Relationship between major genes and the PI3K/AKT/mTOR signaling pathway (Pathway Figure Optical Character Recognition, )
Study: PMC10869406
Link: https://pfocr.wikipathways.org/figures/PMC10869406__F5.html
